DDAH1
Homo sapiens, miEAA, miRTarBase mature

microRNAs (56):
hsa-miR-100-5p, hsa-miR-1228-3p, hsa-miR-1261, hsa-miR-1271-5p, hsa-miR-128-3p, hsa-miR-140-3p, hsa-miR-182-5p, hsa-miR-183-5p, hsa-miR-18a-3p, hsa-miR-18a-5p, hsa-miR-193a-3p, hsa-miR-193b-3p, hsa-miR-196a-3p, hsa-miR-21-5p, hsa-miR-210-3p, hsa-miR-216a-3p, hsa-miR-221-3p, hsa-miR-29b-2-5p, hsa-miR-30a-5p, hsa-miR-30b-5p, hsa-miR-30c-5p, hsa-miR-30d-5p, hsa-miR-30e-5p, hsa-miR-3128, hsa-miR-331-5p,
hsa-miR-34a-5p, hsa-miR-3681-3p, hsa-miR-3681-5p, hsa-miR-374b-3p, hsa-miR-376a-2-5p, hsa-miR-376b-5p, hsa-miR-376c-5p, hsa-miR-377-3p, hsa-miR-3910, hsa-miR-411-5p, hsa-miR-4729, hsa-miR-4766-3p, hsa-miR-4775, hsa-miR-4797-5p, hsa-miR-509-3p, hsa-miR-548an, hsa-miR-548p, hsa-miR-5693, hsa-miR-5696, hsa-miR-579-3p, hsa-miR-585-5p, hsa-miR-590-3p, hsa-miR-6509-5p, hsa-miR-664b-3p, hsa-miR-6849-5p,
hsa-miR-759, hsa-miR-891a-3p, hsa-miR-892b, hsa-miR-92a-3p, hsa-miR-936, hsa-miR-96-5p
